Organism: Homo sapiens
Source: miEAA, miRPathDB GO Biological process mature

microRNAs (1):
- hsa-miR-615-3p

microRNA set: mitotic metaphase plate congression
